Organism: Macaca mulatta
Source: Gene Ontology annotations
Aspect: biological process
Evidence codes: IEA electronic annotation

Genes annotated directly (1):
- ELF4 (E74 like ETS transcription factor 4): involved in, IEA

GO term: NK T cell proliferation
The expansion of a NK T cell population by cell division.
Identifier: GO:0001866
Synonyms: natural killer T cell proliferation; natural T cell proliferation; NK T lymphocyte proliferation; NK T-cell proliferation; NK T-lymphocyte proliferation; NKT cell proliferation
Parent terms: is a alpha-beta T cell proliferation; is a NK T cell activation
